Organism: Homo sapiens
Source: Gene Ontology annotations
Aspect: molecular function
Evidence codes: IEA electronic annotation

Genes annotated directly (1):
- TMEM144 (transmembrane protein 144): enables, IEA

Further genes annotated to more specific terms (38):
- SLC5A9 (solute carrier family 5 member 9)
- SLC2A1 (solute carrier family 2 member 1)
- SLC45A2 (solute carrier family 45 member 2)
- SLC2A2 (solute carrier family 2 member 2)
- SLC50A1 (solute carrier family 50 member 1)
- SLC2A4 (solute carrier family 2 member 4)
- SLC5A10 (solute carrier family 5 member 10)
- AQP10 (aquaporin 10)
- SLC5A1 (solute carrier family 5 member 1)
- SLC23A2 (solute carrier family 23 member 2)
- SLC2A8 (solute carrier family 2 member 8)
- SLC45A3 (solute carrier family 45 member 3)
- SLC2A11 (solute carrier family 2 member 11)
- SLC2A10 (solute carrier family 2 member 10)
- SLC2A3 (solute carrier family 2 member 3)
- A0ABB0MV19
- AQP2 (aquaporin 2)
- SLC2A14 (solute carrier family 2 member 14)
- SLC2A12 (solute carrier family 2 member 12)
- SLC45A4 (solute carrier family 45 member 4)
- SLC45A1 (solute carrier family 45 member 1)
- PPBP (pro-platelet basic protein)
- AQP11 (aquaporin 11)
- AQP3 (aquaporin 3 (Gill blood group))
- SLC5A11 (solute carrier family 5 member 11)
- SLC2A6 (solute carrier family 2 member 6)
- AQP1 (aquaporin 1 (Colton blood group))
- SLC2A5 (solute carrier family 2 member 5)
- AQP7B (aquaporin 7B)
- SLC60A2 (solute carrier family 60 member 2)
- SLC2A7 (solute carrier family 2 member 7)
- SLC5A3 (solute carrier family 5 member 3)
- AQP9 (aquaporin 9)
- SLC2A9 (solute carrier family 2 member 9)
- SLC5A2 (solute carrier family 5 member 2)
- SLC23A1 (solute carrier family 23 member 1)
- SLC17A5 (solute carrier family 17 member 5)
- AQP7 (aquaporin 7)

GO term: carbohydrate transmembrane transporter activity
Enables the transfer of carbohydrate from one side of a membrane to the other.
Identifier: GO:0015144
Parent terms: is a transmembrane transporter activity
Child terms with annotated genes: carbohydrate:monoatomic cation symporter activity (17); oligosaccharide transmembrane transporter activity (4); glycerol transmembrane transporter activity (8); sugar transmembrane transporter activity (28)
